Gene list: PMC4430309-pone.0126622.s006.xlsx-TF-VPA-3H-UP Genes
Species: Homo sapiens
Database: Enrichr library Rummagene signatures
Study: PMC4430309
Set type: gene sets mined from supplementary tables of open-access papers
Resource: https://rummagene.com/

Labelled up (62):
SERPINE1, PDK4, IGFBP1, DLL1, DNAJB9, BAG3, EDN1, SOCS3, GDF15, MAP3K6, ICAM1, PTX3, CNR1, DKK1, S100A9, HSP90AA4P, HK2, CXCL2, PPP1R15A, FOSL1, HMOX1, HSPA5, TNFRSF10A, CDKN1A, CSF1,
CARS1, HSP90AA1, GADD45B, ATF4, IL6, BAMBI, INHBB, UPP1, TNFRSF10B, PHLDA1, SPHK1, DDIT3, TFPI2, NPPC, TNFSF10, BACH1, KLF4, CXCL10, JUN, RGS16, JUNB, SLC20A1, TNFRSF10C, HERPUD1, CXCL1,
ADM, CXCL3, ANGPTL4, CEBPB, B4GALT5, HSPB1, FGL2, CTF1, HBEGF, PLAUR, SLC1A5, TNFRSF10D
